Organism: Homo sapiens
Source: Harmonizome dataset GO Molecular Function Annotations 2015
Set type: molecular function

Genes (754):
TAOK3, CRIM1, INSRR, OBSCN, GCK, TRIM28, CDK15, NME6, MAST3, AURKA, PRKCG, PRKACA, MAPK4, CCNB1, AK3, PI4K2B, MAP3K20, ROR2, TIE1, PDK1, FASTKD3, KDR, PFKFB2, NEK2, CSNK1G3,
MAPK1, AVP, NEK11, STK32B, PAPSS2, GAK, EPHA10, BUB1B, NMRK1, FLT3, SMG1, MAPKAPK2, CAMKK1, CHKA, CCL2, CERK, PGK2, ERBB2, PLK5, PHKA1, MPP3, WEE1, SBK2, TGFBR1, PANK3,
BMX, IP6K2, RYK, LTBP4, TSSK1B, PPIP5K1, DYRK3, SLK, WNK3, NEK1, MPP2, HK1, FGFR4, MAPK3, CDKL4, DYRK2, MAP2K6, MINK1, MAST2, ZAP70, ABL2, HUNK, MAP3K7, PIK3C2A, MAP3K4,
CDK20, COASY, CASK, RIPK3, NUAK1, STK32C, FGFR1, TESK1, PRPS2, NPRL2, BRAF, RPS6KC1, PANK2, TKFC, MYLK4, DGKI, SNRK, PRP4K, TLK1, MATK, IP6K3, PDGFRB, TRIO, GALK1, TPK1,
PDXK, CERKL, PDPK1, PRKAA2, AXL, FN3K, SPHK1, GALK2, KIT, NOL9, DLG1, POMK, EPHB1, SPHK2, ULK3, MAP2K4, IRAK1, CAB39, FER, AURKB, MARK2, JAK2, MYO3B, PIK3CG, DCX,
NEK4, MAP3K10, PDK3, PIK3R4, PNCK, SYK, PIK3R3, MMD, GRK1, UHMK1, PAK2, IGF1R, TNK1, SRMS, SBK3, CCNK, CDC42BPA, GK2, PAK5, XYLB, TGFBR2, DYRK1B, NRBP2, FGGY, PI4KB,
VRK1, CAMK1G, MAP4K5, GSK3A, LATS2, PKM, SRC, FASTK, SRPK3, FGFRL1, DGKG, CARD11, STK31, PIK3C3, CKM, ETNK1, DGKH, MAP3K12, EFNA4, ATP23, CDK16, MARK4, VRK2, DSTYK, PIKFYVE,
ADCK5, SBK1, RET, SRPK1, RBKS, NUAK2, CDK6, PFKFB1, YES1, WHR1, CAMK1D, TTK, FAM20C, CPNE3, DGKQ, HIPK3, SOX9, KALRN, DGUOK, CHUK, STK35, CERT1, IGF2R, FN3KRP, MAST4,
DLG4, MAP3K13, PTK6, TGFB2, SPEG, PRKG1, ROCK1, STK4, HIPK1, IKBKB, CLP1, PIP5K1C, PHKB, MKNK2, NRK, PLK4, CSNK1A1L, PKDCC, NME4, RIPK2, BRSK2, HSPB8, HCK, MAPK14, CCNE1,
MUSK, PRKAG1, CDK5, WEE2, SQSTM1, NTRK2, CMPK2, PAPSS1, MYO3A, PRKCA, PINK1, PKN1, TXK, CDK11B, CSNK2B, GUCY2D, HIPK2, MNAT1, ERBB3, MAP3K8, STRADB, EIF2AK3, ANKK1, NEK8, EFNA3,
CDK4, CCL5, MAP4K1, JAK3, HKDC1, FRK, CAMK2A, PANK1, PPIP5K2, CCND1, EPHA7, CLK3, KCNH4, ALPK2, ACVR2B, PIK3CB, PGK1, BAZ1B, PTK7, TNIK, TAOK2, NEK3, BMP2K, CDKN1A, MAP3K15,
HIPK4, PIK3CD, LMTK1, IPPK, PKN3, CAMKK2, TAF1, MAP3K9, CDK17, PIP5K1B, KSR1, PRKCE, CLK2, CSNK2A3, ULK1, CHEK2, RPS6KL1, PLK3, PRKD1, TNK2, EPHA2, SGK1, PRKD2, NPR1, CMPK1,
PLK2, VRK3, CASS4, ROR1, CAD, GRK2, ROCK2, RIOK2, BCR, SIK2, KCNH2, ULK4, CSF1R, MAP3K14, CAMK2G, AK8, FCSK, TWF1, ERN2, NTRK3, PIM3, ADCK1, TRPM7, LRRK2, CHKB,
PKMYT1, KCNH8, AMHR2, ACVR1, MKNK1, TSSK6, STK39, LMTK2, CDK11A, NEXN, EFNB3, EPHA3, STRADA, LTBP1, PRKAG2, MST1R, CAMK2D, CNTLN, NEK6, PIK3CA, PAK1, PRKCI, DGKK, AK7, BMPR1A,
PRKACB, HYKK, RPS6KA1, IP6K1, ETNK2, MAPK10, PFKFB4, GLYCTK, PRKCD, PIP5K1A, PFKL, SGK2, MARK1, TBK1, CDC42BPB, AK5, BRSK1, PRPS1, MAPK6, SNX15, PFKFB3, STK38L, CCL8, RIOK1, TEK,
IRAK4, EIF2AK2, GUCY2C, DGKE, PANK4, PIP4K2C, PFKM, MAPK12, DDR1, RP2, CDK18, STK33, HK2, NEK7, MAP3K2, ERBB4, WNK2, TYK2, DGKB, CDKL3, CDK14, MAP3K19, FES, AKT3, ILK,
PTK2B, PIM2, LYN, NADK2, GSK3B, TTN, TRIB1, ADCK2, PIP4K2A, NLK, PRKAB1, ALPK1, CSNK2A2, STK24, DAPK2, NME3, MAP3K21, RIPK1, PI4K2A, CSNK1D, CAMK4, PPP4C, PDIK1L, MAP2K1, ROS1,
TYRO3, CCND3, CSNK1G1, EPHB3, PHKG2, PGM2L1, DCAKD, CSNK2A1, ERCC2, BCKDK, ATM, STK3, PRKACG, CLK1, PEAK1, MAP3K1, ITPK1, MAPK15, CIITA, N4BP2, PSKH1, NRP1, MAP2K3, CIT, AURKC,
ATR, MAPK11, AKT2, INSR, ULK2, MASTL, ALPK3, UCKL1, RPS6KA4, PI4KA, CDK9, MAST1, PDGFRL, TRIM24, EIF2AK4, EPHB6, NAGK, DCAF1, TGFBR3, MOK, TTBK2, NPR2, PRKAG3, IKBKE, AK6,
SRPK2, MAP3K11, PKLR, ALK, CDK2, RAF1, BLK, PAK4, DMPK, MAPK13, GK5, MLKL, GUCY2F, ADK, TJP2, KCNH5, GTF2H3, AKT1, FASTKD2, FGR, FYN, FASTKD4, PIK3C2G, SHC1, PDK4,
STK32A, KCNH1, PIP4K2B, OXSR1, EPHA4, RPS6KB1, DYRK4, MYLK3, PRAG1, DAPK3, MAP4K3, PIP5KL1, RPS6KA3, PAK3, TAF1L, BMPR1B, EPHB2, CDKL2, FGFR2, CDC42BPG, STK38, FGFR3, DCLK2, STK11, BUB1,
NTRK1, UCK1, EPHB4, PTK2, ERCC3, MPP1, PRKAB2, DCK, CDK1, AK2, MAPK7, NME8, ACVR1B, NME5, CKMT2, PSTK, MAGI3, CEP43, KCNH3, TK1, GTF2H4, PRKX, FLT4, CDK13, AK9,
EFEMP1, IDNK, MAPK8, PDK2, LIMK1, ITPKC, EPHA1, NME9, LMTK3, CDK7, RNASEL, MAPKAPK5, TP53RK, NADK, MAP3K3, HASPIN, CSNK1G2, CKB, MAP2K5, NME7, STK17B, ACVR1C, KHK, PRKCZ, FASTKD5,
MYLK2, CAMK2B, DAPK1, DDR2, WNK4, SGMS1, MOS, MAP2K7, RPS6KA6, FLT1, STK16, PNKP, MARK3, DGKZ, CCNH, DLG3, TRIM27, EIF2AK1, GRK3, STK10, DLG2, PRKDC, RPS6KA5, GRK6, LRGUK,
JAK1, PRKG2, GUK1, NEK9, DGKA, BTK, STYK1, TSSK2, CLK4, EPHA8, LCK, TRIB2, DTYMK, SEPHS2, HMGXB3, SHPK, TRIB3, MERTK, GRK5, MVK, MAP3K6, EPHA5, TSSK3, HK3, PKN2,
MET, SCYL2, SCYL1, PASK, DGKD, PRKD3, KSR2, TEC, CAMK1, HMGA2, CILK1, MAP2K2, STK40, UCK2, AGK, PIK3C2B, CDKL5, ITK, PSKH2, CDK3, NMRK2, TBCK, RPS6KB2, MAP4K4, ITPKB,
STK17A, NME1, RFK, ABL1, PHKA2, NIM1K, STK36, ACVR2A, CAMKV, GRK7, CDKL1, NEK10, AAK1, PRKCB, PBK, IPMK, ERN1, CDK8, CDK12, SIK3, COQ8B, TRRAP, CDK19, SCYL3, TSSK4,
MAK, GK, RELN, MAPK9, FASTKD1, DCLK3, NDUFA10, PRKCQ, STK26, PMVK, PFKP, TK2, DCLK1, WNK1, DYRK1A, SEPHS1, PIK3R2, ITPKA, TAOK1, PIM1, PXK, PIK3R6, NRBP1, TRPM6, CSK,
CCL3, MAP4K2, FAM20B, MMD2, STKLD1, CDK5R1, NT5C2, PRKCH, EPHA6, PLK1, LTK, TESK2, IRAK3, MAP3K5, GTF2H1, RIOK3, PHKG1, CDK10, DOLK, CSNK1A1, MAPKAPK3, AK1, EGFR, PRPS1L1, ALDH18A1,
ADPGK, LATS1, ACVRL1, PAK6, COQ8A, GRK4, ARAF, TTBK1, IRAK2, SGMS2, BMPR2, CHEK1, MYLK, NEK5, PRKAA1, LIMK2, MELK, PDGFRA, LRRK1, RPS6KA2, NRP2, TLK2, AKAP13, MTOR, CDC7,
STK25, NPTN, TEX14, GNE

Gene list: kinase activity
Catalysis of the transfer of a phosphate group, usually from ATP, to a substrate molecule. (Gene Ontology, GO_0016301)
Link: http://amigo.geneontology.org/amigo/term/GO:0016301
